# PE(22:4(7Z,10Z,13Z,16Z)/22:2(13Z,16Z))

Organism: Homo sapiens
Source: Harmonizome dataset HMDB Metabolites of Enzymes
Set type: metabolite
Association: protein-metabolite associations by manual literature curation
Measurement: association by literature curation

Genes (42):
ATP8A2, PLSCR3, ATP9A, PLA2G2F, ABHD4, PEBP4, PLD3, ATP8B1, PLA2G3, PLA2G2E, PLSCR4, ATP8A1, CEPT1, PISD, PLA2G2D, PLSCR5, PEMT, PLA2G5, PLD1, PLSCR1, PLSCR2, ATP8B2, PLA2G4A, ATP11B, PLA2G4B,
ATP10A, ATP8B4, ATP10B, PLTP, SELENOI, PLA2G12B, ATP10D, ATP11A, PLD4, PLA2G10, ATP8B3, ATP11C, NAPEPLD, PEBP1, PLD2, PLA2G1B, PLA2G6

Link: http://www.hmdb.ca/metabolites/HMDB09601
